Tonsil-L2-DZ/LZ
Homo sapiens, Enrichr library Azimuth 2023

Set type: marker genes of a cell type
Resource: https://azimuth.hubmapconsortium.org/

Genes (9):
ATP5IF1, CAPZB, CLIC4, EYA3, LAPTM5, PTAFR, SLC2A5, SPEN, SYF2
